regulation of microtubule polymerization or depolymerization (GO:0031110)
Homo sapiens, miEAA, GO Annotations indirect mature

microRNAs (238):
hsa-miR-4428, hsa-miR-6797-5p, hsa-miR-6756-3p, hsa-miR-625-5p, hsa-miR-548a-3p, hsa-miR-744-5p, hsa-miR-7-2-3p, hsa-miR-122-5p, hsa-miR-6845-3p, hsa-miR-3140-3p, hsa-miR-1283, hsa-miR-34a-5p, hsa-miR-4527, hsa-miR-4793-5p, hsa-miR-301a-3p, hsa-miR-4768-3p, hsa-miR-519a-3p, hsa-miR-4772-3p, hsa-miR-3117-5p, hsa-miR-30e-3p, hsa-miR-938, hsa-miR-106b-5p, hsa-miR-370-3p, hsa-miR-4755-5p, hsa-miR-6809-5p,
hsa-miR-9-5p, hsa-miR-3928-3p, hsa-miR-19b-3p, hsa-miR-548ao-5p, hsa-let-7e-5p, hsa-miR-1276, hsa-miR-6870-5p, hsa-miR-193b-3p, hsa-miR-4488, hsa-miR-874-3p, hsa-miR-6766-5p, hsa-miR-4468, hsa-miR-3666, hsa-miR-4312, hsa-miR-6719-3p, hsa-miR-452-3p, hsa-miR-3677-5p, hsa-miR-3160-3p, hsa-miR-5585-5p, hsa-miR-7111-5p, hsa-miR-3662, hsa-miR-6867-3p, hsa-miR-2276-3p, hsa-miR-548av-3p, hsa-miR-3925-5p,
hsa-miR-3613-3p, hsa-miR-30d-3p, hsa-miR-6893-3p, hsa-miR-892c-5p, hsa-miR-514b-5p, hsa-miR-766-5p, hsa-miR-769-3p, hsa-miR-3667-5p, hsa-miR-7106-5p, hsa-miR-1323, hsa-miR-6741-5p, hsa-miR-297, hsa-miR-877-5p, hsa-miR-4764-5p, hsa-miR-3609, hsa-miR-6848-5p, hsa-miR-5698, hsa-miR-6757-3p, hsa-miR-6513-3p, hsa-miR-132-3p, hsa-miR-8063, hsa-miR-548s, hsa-miR-5584-5p, hsa-miR-548az-3p, hsa-miR-4433a-3p,
hsa-miR-3196, hsa-miR-3157-3p, hsa-miR-4298, hsa-miR-3122, hsa-miR-548c-3p, hsa-miR-6503-5p, hsa-miR-3127-3p, hsa-miR-3976, hsa-miR-519b-3p, hsa-miR-548ax, hsa-miR-518a-5p, hsa-miR-328-3p, hsa-miR-765, hsa-miR-4651, hsa-miR-98-5p, hsa-miR-548q, hsa-miR-5006-3p, hsa-miR-301b-3p, hsa-miR-193b-5p, hsa-miR-153-3p, hsa-miR-17-5p, hsa-miR-10b-5p, hsa-miR-130a-3p, hsa-miR-770-5p, hsa-miR-5010-5p,
hsa-miR-6752-5p, hsa-miR-4708-3p, hsa-miR-6816-5p, hsa-miR-1343-5p, hsa-miR-101-3p, hsa-miR-30a-5p, hsa-miR-4446-5p, hsa-miR-455-3p, hsa-miR-548e-3p, hsa-miR-7110-5p, hsa-miR-515-5p, hsa-miR-454-3p, hsa-miR-3160-5p, hsa-miR-31-5p, hsa-miR-4507, hsa-miR-519d-3p, hsa-miR-93-3p, hsa-miR-506-5p, hsa-miR-513c-5p, hsa-miR-5695, hsa-miR-34c-5p, hsa-miR-3180, hsa-miR-519d-5p, hsa-miR-4725-5p, hsa-miR-335-5p,
hsa-miR-520h, hsa-miR-548ah-5p, hsa-miR-425-5p, hsa-miR-4724-5p, hsa-miR-196b-5p, hsa-miR-4713-5p, hsa-miR-106b-3p, hsa-miR-6825-5p, hsa-miR-484, hsa-miR-642a-5p, hsa-miR-548f-3p, hsa-miR-1275, hsa-miR-519e-5p, hsa-miR-375-3p, hsa-miR-548az-5p, hsa-miR-196a-3p, hsa-let-7a-5p, hsa-miR-567, hsa-miR-520g-3p, hsa-miR-130b-3p, hsa-miR-92a-3p, hsa-miR-204-5p, hsa-miR-1908-5p, hsa-miR-6787-5p, hsa-miR-222-3p,
hsa-miR-3913-5p, hsa-miR-6756-5p, hsa-miR-4787-5p, hsa-miR-4796-3p, hsa-miR-580-3p, hsa-miR-3148, hsa-miR-221-3p, hsa-miR-4712-5p, hsa-miR-548o-3p, hsa-miR-3943, hsa-miR-4323, hsa-miR-6842-5p, hsa-miR-450b-3p, hsa-miR-3180-3p, hsa-miR-7-1-3p, hsa-miR-323a-3p, hsa-miR-629-3p, hsa-miR-1253, hsa-miR-5089-5p, hsa-miR-6728-5p, hsa-miR-4723-5p, hsa-miR-3926, hsa-miR-3074-5p, hsa-miR-4525, hsa-miR-93-5p,
hsa-miR-223-3p, hsa-miR-20b-5p, hsa-miR-3919, hsa-miR-3940-5p, hsa-miR-7152-5p, hsa-miR-124-3p, hsa-miR-4670-3p, hsa-miR-4472, hsa-miR-637, hsa-miR-4295, hsa-miR-335-3p, hsa-miR-1249-5p, hsa-miR-4447, hsa-miR-432-3p, hsa-miR-663a, hsa-miR-3133, hsa-miR-30a-3p, hsa-miR-192-5p, hsa-miR-6081, hsa-miR-29b-1-5p, hsa-miR-210-3p, hsa-miR-526b-3p, hsa-miR-548t-5p, hsa-miR-2276-5p, hsa-miR-4668-5p,
hsa-miR-377-5p, hsa-miR-3123, hsa-miR-6771-3p, hsa-miR-6074, hsa-miR-6770-5p, hsa-miR-106a-5p, hsa-miR-1915-5p, hsa-miR-6769a-3p, hsa-miR-6892-3p, hsa-miR-101-5p, hsa-miR-6513-5p, hsa-miR-3646, hsa-miR-1260b, hsa-miR-5197-3p, hsa-miR-4665-5p, hsa-miR-6886-3p, hsa-miR-197-3p, hsa-miR-4697-5p, hsa-miR-519c-3p, hsa-miR-4501, hsa-miR-1237-5p, hsa-miR-3163, hsa-miR-215-5p, hsa-miR-6846-5p, hsa-miR-608,
hsa-miR-4480, hsa-miR-939-5p, hsa-miR-527, hsa-miR-4773, hsa-miR-1302, hsa-miR-20a-5p, hsa-miR-216a-5p, hsa-miR-4279, hsa-miR-3171, hsa-miR-192-3p, hsa-miR-548ar-3p, hsa-miR-92a-2-5p, hsa-miR-4779
